Organism: Homo sapiens
Source: ChEA3 tissue library, skin
Content: genes co-expressed with the factor in samples of this tissue

Co-expressed genes (300):
CD247, SH2D1A, TRAJ6, TRAV8-4, MYO7A, NCR3, TRBJ1-2, LEF1, TRAV8-3, KIR3DL2, TMC8, SLA, GARIN3, RP11-379I19.2, TRBV19, ANKRD44, TRAJ7, RP11-142I2.1, TRAJ5, TRGJ1, TRGJ2, PDCD1, CTB-133G6.1, CYTH1, MTCO2P33,
TRGC1, TRAJ4, TEX13D, RASAL3, MTND1P30, P2RY8, CD84, FYB1, PTPN7, SKAP1, TRAT1, CD52, CLECL1, TRAV8-2, PTPRC, CD3E, RCSD1, BTLA, EVL, CD28, TRAJ1, TRAJ2, GPR174, IL2RG, CD3D,
TRBJ1-3, SPN, SASH3, TRAJ3, P2RY10, TRBC2, ITK, MYO1F, ZNF831, IKZF2, AKNA, RNF19A, NLRC3, TBC1D10C, GPRIN3, CLEC2D, TRAF3IP3, KIR2DS2, LAT, TESPA1, TRBJ1-4, TRAC, TNFSF14, SORL1, SPINK14,
TRAJ8, TIMD4, TENM1, RASGRP2, DOCK8, AC019185.2, CCR6, PTH2R, PTPRCAP, RP11-223J15.2, VAV1, UNC13D, TRGJP, CD40LG, ITGAL, PEBP1P3, CCR7, UBASH3A, KLHL6, TRBJ1-5, NCKAP1L, TRBJ1-6, RP1-153P14.3, FGD3, CCR8,
MYO1G, TRGJP2, FAM78A, PSTPIP1, IL6R, CTHRC1P1, LY9, GVINP1, SNX20, AC018717.2, PLA2G2D, BIN2, LTB, NRROS, RNF125, ACAP1, TRAJ10, CD48, IL21R, PIK3CG, JAK3, TRAJ9, CD226, NLRC5, GPR183,
MAP4K1, WBP1LP1, MEOX1, CD2, TRGV4, ITGB2, TCF7, SPTBN5, PARVG, CCDC88B, IL16, AC013264.1, PLCL2, CD37, RAB37, PRKCH, CORO1A, CD5, IGSF9B, CYTH4, ATP5MC2P3, FMNL1, TRGV2, TNFRSF4, DOCK2,
TNFSF8, CYFIP2, OXNAD1, CTD-2275D10.2, TRGC2, ANTXRLP1, RP11-241M13.2, GIMAP7, CEP85L, GPR155, WDFY4, ARHGAP9, CD53, PLCB2, WAS, CARINH, SLAMF1, IKZF3, ARHGAP30, LDLRAD4, GPR52, TRAJ12, FGD2, RASGRP1, BIRC3,
ANK1, ICOS, CD4, ZAP70, RRN3P1, ARHGAP45, CARMIL2, ARHGAP4, IKZF1, LCP2, TIFAB, ZC3H12D, RHOH, EVI2B, ATM, HDAC9, HELB, CIITA, TRBJ2-6, AOAH, TRGJP1, SIDT1, CCDC88C, GIMAP4, RP11-174C7.3,
CD69, TRABD2A, MPV17L, ENTPD1, TRGV10, TRGV6, DLEU1, TRAJ25, NFATC2, SEMA4D, GMFG, ITGAX, MLC1, ARHGAP25, SPIB, ELMO1, LAIR1, TRAJ16, WSCD2, WDR74, LAX1, ADCY7, FNBP1, TMC6, PGGHG,
IL17REL, RRN3P2, WIPF1, CELF2, MS4A1, MCOLN2, RESF1, RP11-558F24.2, E2F3P1, LHFPL5, AKAP13, RIPOR2, TRBC1, MLLT6, TRBV18, RNF213, FLT3, TNFAIP8, TRAJ28, SPOCK2, TOMM20P2, PSD4, SERPINA10, PYHIN1, TRAJ26,
IL2RB, TRAJ13, RP11-705C15.2, STK4, SYNE3, SLCO2B1, SLAMF6, CFP, LCP1, SHE, RASSF4, SIRPG, ZNF506, TRAJ19, SHISAL2A, TRAJ29, JAML, NPIPB4, IL10RA, LIMD2, ABCD2, ARHGEF6, CD6, ZMAT1, CR1,
TRAJ21, PATL2, ARHGDIB, IL12RB1, CASP8, ZBTB37, BLK, SSH2, CXCR3, TRAJ18, TSPOAP1, IRF8, ZNF354B, SFMBT2, HAVCR2, RP11-686D22.10, CCL19, POLR2J3, PHC3, ANKRD30BL, TNFRSF25, CLEC7A, TRAJ14, TRGV1, IL27RA

Transcription factor: SCML4 (Scm polycomb group protein like 4)
